# lysosomal lumen

Organism: Drosophila melanogaster
Source: Gene Ontology annotations
Aspect: cellular component
Evidence codes: IEA electronic annotation; IMP mutant phenotype; ISS sequence or structural similarity

The volume enclosed within the lysosomal membrane.

Genes annotated directly (2):
- Ids (Iduronate 2-sulfatase): located in, IEA
- Naglu (N-acetyl-alpha-glucosaminidase): is active in, IMP PMID:36430913 | located in, ISS

Identifier: GO:0043202
Parent terms: is a vacuolar lumen; part of lysosome
